# myocardial precursor

Organism: Danio rerio
Source: ZFIN single-gene phenotypes, by affected structure or process
Aspect: zebrafish anatomy

Portion of tissue that will develop into the myocardium.

Genes whose perturbation gives this phenotype (8):
- ccn2a (cellular communication network factor 2a): (mislocalised laterally) ha01Tg; ncv11Tg + MO3-ccn2a ZDB-PUB-141015-1
- ctr9 (CTR9 component of Paf1/RNA polymerase II complex): (decreased amount) WT + MO1-ctr9 ZDB-PUB-110316-17
- gata5 (GATA binding protein 5): (mislocalised laterally) gata5<wcm8/wcm8> ZDB-PUB-200626-2
- paf1 (PAF1 homolog, Paf1/RNA polymerase II complex component): (decreased amount) WT + MO2-paf1 + MO4-tp53 ZDB-PUB-110316-17
- rtf1 (RTF1 homolog, Paf1/RNA polymerase II complex component): (decreased amount) WT + MO1-rtf1 ZDB-PUB-110316-17
- s1pr2 (sphingosine-1-phosphate receptor 2): (mislocalised laterally) ha01Tg; ncv11Tg + MO1-s1pr2 ZDB-PUB-141015-1; (mislocalised laterally) AB + MO1-s1pr2 ZDB-PUB-141015-1
- tmem88a (transmembrane protein 88 a): (decreased amount) WT + MO3-tmem88a + MO4-tmem88a ZDB-PUB-130816-37
- yap1 (Yes1 associated transcriptional regulator): (mislocalised laterally) ha01Tg; ncv11Tg + MO1-yap1 ZDB-PUB-141015-1; (mislocalised laterally) AB + MO1-yap1 ZDB-PUB-141015-1

Identifier: ZFA:0005490
Parent terms: is a anatomical entity; is a portion of tissue; part of heart primordium
